Organism: Homo sapiens
Source: Enrichr library Rummagene transcription factors
Set type: gene sets mined from supplementary tables of open-access papers
Resource: https://rummagene.com/

Genes (52):
- ACOT11 (acyl-CoA thioesterase 11)
- ATP1B3 (ATPase Na+/K+ transporting subunit beta 3)
- BMP1 (bone morphogenetic protein 1)
- CA2 (carbonic anhydrase 2)
- CALHM2 (calcium homeostasis modulator family member 2)
- CAMK2G (calcium/calmodulin dependent protein kinase II gamma)
- CCDC80 (coiled-coil domain containing 80)
- CDC42EP4 (CDC42 effector protein 4)
- CSRP2 (cysteine and glycine rich protein 2)
- DENND3 (DENN domain containing 3)
- DUSP9 (dual specificity phosphatase 9)
- ELFN2 (extracellular leucine rich repeat and fibronectin type III domain containing 2)
- EVPL (envoplakin)
- FAABTP (fatty acid amide binding transmembrane protein)
- FXYD3 (FXYD domain containing ion transport regulator 3)
- GAS2L1 (growth arrest specific 2 like 1)
- HRH1 (histamine receptor H1)
- HSPA1A (heat shock protein family A (Hsp70) member 1A)
- HSPA1B (heat shock protein family A (Hsp70) member 1B)
- IGFBP2 (insulin like growth factor binding protein 2)
- IL6R (interleukin 6 receptor)
- JUN (Jun proto-oncogene, AP-1 transcription factor subunit)
- KCTD11 (potassium channel tetramerization domain containing 11)
- KLHL2 (kelch like family member 2)
- KLK8 (kallikrein related peptidase 8)
- LPAR5 (lysophosphatidic acid receptor 5)
- MBOAT2 (membrane bound glycerophospholipid O-acyltransferase 2)
- MDFI (MyoD family inhibitor)
- MEF2A (myocyte enhancer factor 2A)
- MISP (mitotic spindle positioning)
- MVK (mevalonate kinase)
- PITPNM1 (phosphatidylinositol transfer protein membrane associated 1)
- PLAU (plasminogen activator, urokinase)
- PLEC (plectin)
- POLD4 (DNA polymerase delta 4, accessory subunit)
- PPFIBP2 (PPFIB scaffold protein 2)
- PTTG1 (PTTG1 regulator of sister chromatid separation, securin)
- PTTG2 (pituitary tumor-transforming 2)
- PTTG3P (pituitary tumor-transforming 3, pseudogene)
- RAP2B (RAP2B, member of RAS oncogene family)
- RIN1 (Ras and Rab interactor 1)
- S100A2 (S100 calcium binding protein A2)
- SERPINB8 (serpin family B member 8)
- SLC16A3 (solute carrier family 16 member 3)
- SQOR (sulfide quinone oxidoreductase)
- TGFBR2 (transforming growth factor beta receptor 2)
- TUBA4A (tubulin alpha 4a)
- USH1G (USH1 protein network component sans)
- YPEL3 (yippee like 3)
- ZC3H12A (zinc finger CCCH-type containing 12A)
- ZMIZ1 (zinc finger MIZ-type containing 1)
- ZNF185 (zinc finger protein 185 with LIM domain)

Gene set: PMC4429043-NIHMS635275-supplement-supplement 1.pdf-9-FOSL2 FOSL2
Study: PMC4429043
